# GSC2 (goosecoid homeobox 2)

Organism: Homo sapiens
Source: ChEA3 tissue library, liver
Content: genes co-expressed with the factor in samples of this tissue

Co-expressed genes (300):
OR6C6, CRYBA2, AE000658.25, AMTN, DMRTA2, CDK5R2, SPINK6, AC053503.2, RP11-428O23.1, LHX5, SF3A1, KRT81, TLX3, MYPN, CYCSP6, STIP1, CH17-8C20.4, DDX23, TCOF1, RAD51L3-RFFL, YBX1, SEC16A, RRP1B, KMT5AP1, NSUN2,
SHISAL1, GRIN2D, FOXM1, DPY19L2P5, LAS1L, KIAA0319, GPR156, LARP1, GCN1, CITED1, RP5-860F19.8, PSMD11, RP11-546B8.6, USP5, TSSK5P, RSPH4A, POLR2A, RP11-718M20.5, CHRNA9, BRPF1, PRPF8, RIMS4, GBX2, NMNAT2, NUP188,
HOXC5, CCT5, C8orf33, HNRNPAB, LY6K, RP11-268G12.2, PGAM5, KRT7, NONO, CDC6, HOXC13, KCNJ12, ADRM1, CDKN2A, GPRIN1, ARHGAP39, SIX2, DDX39BP2, WBP11, PAX4, AP000705.6, TMEM250, KRTAP4-2, KLHDC7B, GNG13,
CIZ1, EIF4G1, RP11-666O2.4, AC090094.1, PWP2, HCN2, TWNK, MYO10, UPF1, DHX37, CHRM4, COX4I1P2, NOP2, CTD-2571E19.3, EIF5A, MGAT5B, PDXK, RP11-31H15.2, DRC11L, DYNC1H1, FLNA, RP11-241M13.2, EIF4HP1, U2AF1, ZMYND19,
PSMD3, CAMSAP1, DLX3, OR4G1P, RP11-154D9.1, OR10R1P, GABRQ, OR5T3, CH17-223I5.1, MYCLP2, UBDP1, SLC17A6, AE000660.21, RPS24P17, GALR2, PSMC3IP, OR51D1, HOXC9, RP11-483E23.9, HCFC2P1, PGBD4P4, RP11-358N4.5, QRFP, CBX2, TEX36,
NEUROG2, DIO2, AC062022.1, BECN1P2, BX072566.1, RP11-436P7.2, VN1R4, AGGF1P4, AVPR2, GRXCR1, OR4A15, NCOR2, FOXL2, SET, TRIM16L, IGLV3-7, MTCYBP17, GS1-115M3.4, RP11-468N14.12, RP11-317O24.3, RP11-61D1.3, HCFC1, MTND1P31, DEFB104B, DUX4L18,
PFN1, JPH3, KRTAP13-1, RP11-32B5.5, IGFL1P1, OR2J2, XXBAC-BPG13B8.11, SNRPCP1, SNRNP200, SPATA31E2P, XXBAC-BPG170G13.31, RP4-663N10.2, OR1E1, ENTR1, PKM, OR4A19P, RP11-633G11.1, RESP18, AC024162.2, AC144838.2, OXCT1, RPA2P1, RP4-551E13.2, QSOX2, RABEPKP1,
RRP1, HMGXB3, RPL8, GARIN3, RP11-510P12.1, WDR4, PRR20C, FMO11P, IGKV3OR2-5, IL20RB, L1CAM, AC017104.4, RP11-566F5.2, HNRNPM, RP11-89M20.1, KRTAP13-4, SENP3, PHB2P1, RP11-385D13.1, OR8J2, ABCF1, RP11-140I16.2, OR10U1P, RPS12P15, RP11-730B22.1,
SIM2, KRT9, NACC1, RP3-389A20.5, MIEF1, RP11-34H11.3, OR5D16, OR10T2, GATAD2A, AC073135.3, PDLIM1P2, RP11-434D2.9, RP11-317P15.6, PSMB2, SART3, HUWE1, AC091813.2, GRIN2C, ZNF519P3, PHB1P17, PRR20A, PRR20B, PRR20D, PRR20E, CLSPN,
TSR1, CDC25B, TM4SF19, HOXC6, CCDC77, RP11-46A10.8, POLR3A, OR6K5P, CTB-147N14.4, ZNF622, CAD, SMIM45, ODF1, PSMB7, ELFN2, NELFB, OR4F15, MYBBP1A, PLEC, ZNF705G, FOXE1, HOXC10, LDHB, FOXL2NB, OR5M1,
RP11-118M12.1, TULP3, MAML1, DDX18P6, RP11-104H15.12, RAD21, AARS1, AC073415.2, MICALL1, SERPINA15P, KRTAP9-1, M6PR, ABCF2, IRAK1, FXR2, PRRC2B, EXOSC2, RP11-90K18.1, NDOR1, DROSHA, SLC38A1, ARHGEF4, IGHV3-57, DDX49, SMARCE1P4,
DLX1, CALHM3, CHERP, OR8K5, RBPJP7, SNAPC4, OR5M13P, YKT6, UBFD1P1, NLGN3, CHAF1A, RP11-443P15.2, LRP8, DUX4L34, UNC13A, OR5D17P, STXBP1, RABL6, DUX4L45, ZNF72BP, KHSRP, LRFN4, MAGEA13P, PPP1R26P4, DEFA11P
